# polar microtubule (GO:0005827)

Organism: Mus musculus
Source: miEAA, GO Annotations indirect mature

microRNAs (12):
- mmu-miR-124-3p
- mmu-miR-15a-5p
- mmu-miR-1933-3p
- mmu-miR-3060-3p
- mmu-miR-31-5p
- mmu-miR-370-3p
- mmu-miR-466f-3p
- mmu-miR-466m-3p
- mmu-miR-466o-3p
- mmu-miR-683
- mmu-miR-880-3p
- mmu-miR-9-5p
